# Epithelial cells, Digit tip

Organism: Mus musculus
Source: singleCellBase
Tissue: Digit tip

Markers, PMID 31902657 (3):
- Krt10 (keratin 10)
- Krt14 (keratin 14)
- Krt5 (keratin 5)

Markers, PMID 32097654 (3):
- Krt14 (keratin 14)
- Perp (PERP, TP53 apoptosis effector)
- Krt42 (keratin 42)

Papers: Acquisition of a Unique Mesenchymal Precursor-like Blastema State Underlies Successful Adult Mammalian Digit Tip Regeneration | Cellular Heterogeneity and Lineage Restriction during Mouse Digit Tip Regeneration at Single-Cell Resolution
